# amb2 Integrin signaling

Organism: Mus musculus
Source: NCI-Nature Pathway Interaction Database, Enrichment Map gene sets
Note: members projected from human orthologs

Genes (30):
- Ager (advanced glycosylation end product-specific receptor)
- Apob (apolipoprotein B)
- Ccn2 (cellular communication network factor 2)
- Hck (Hck proto-oncogene, Src family tyrosine kinase)
- Icam1 (intercellular adhesion molecule 1)
- Il6 (interleukin 6)
- Itgam (integrin alpha M)
- Itgb2 (integrin beta 2)
- Jam2 (junction adhesion molecule 2)
- Jam3 (junction adhesion molecule 3)
- Lrp1 (low density lipoprotein receptor-related protein 1)
- Mmp2 (matrix metallopeptidase 2)
- Mmp9 (matrix metallopeptidase 9)
- Mst1 (macrophage stimulating 1 (hepatocyte growth factor-like))
- Mst1r (macrophage stimulating 1 receptor (c-met-related tyrosine kinase))
- Myh2 (myosin, heavy polypeptide 2, skeletal muscle, adult)
- Nfkb1 (nuclear factor of kappa light polypeptide gene enhancer in B cells 1, p105)
- Plat (plasminogen activator, tissue)
- Plau (plasminogen activator, urokinase)
- Plaur (plasminogen activator, urokinase receptor)
- Plg (plasminogen)
- Rap1a (Rap1a member of RAS oncogene family)
- Rap1b (RAS related protein 1b)
- Rhoa (ras homolog family member A)
- Rock1 (Rho-associated coiled-coil containing protein kinase 1)
- Selp (selectin, platelet)
- Selplg (selectin, platelet (p-selectin) ligand)
- Thy1 (thymus cell antigen 1, theta)
- Tln1 (talin 1)
- Tnf (tumor necrosis factor)
